FER1L6-AS1
Homo sapiens, Enrichr library lncHUB lncRNA Co-Expression

Set type: genes whose expression correlates most with the named gene across public RNA-seq samples
Resource: https://amp.pharm.mssm.edu/lnchub/

Genes (100):
ADAM28, AFG2A, AKAP13, ANKAR, ANKRD36C, ANKRD61, ARHGAP42, ARID1B, BIRC6, BRWD1, C11orf65, C1GALT1, C3orf52, C8orf74, CAPN8, CD200R1L, CLDN20, CXCL5, CXCL8, DGKH, DIP2C-AS1, DNAJB14, DOCK5, EBLN2, EDEM3,
EVI5, FAM177B, FER1L6, FRYL, FSIP2, GALNT5, GCC2, GCNT7, GDAP2, GPR18, GPR52, GPR82, HYCC2, INO80D, INTS6, LCOR, LDHAL6B, LPP, MACF1, MAP3K2, MBD5, MKLN1, MUC5AC, MUCL3, N4BP2L2,
NEBL, NFAT5, NHLRC2, NKTR, NT5C1B, OCLM, OR5P2, OR5P3, PBOV1, PHACTR2, PHC3, PLEKHA3, POU5F2, PP2D1, PRSS48, PTBP3, RC3H1, SHPRH, SKIL, SLC30A7, SLC9C1, SMG1, SPDYE1, SPDYE5, SPMIP2,
SUGT1, SUMO4, TAS2R13, TAS2R19, TAS2R20, TAS2R3, TAS2R30, TAS2R31, TAS2R4, TAS2R46, TAS2R50, TM9SF3, TMEM181, TYW5, UBN2, USP45, USP53, VMP1, VPS13A, VPS13C, WDR74, ZMYM2, ZNF460, ZNF518A, ZNF816-ZNF321P
